Gene set: Whooping cough
Species: Homo sapiens
Database: Enrichr library Rare Diseases AutoRIF ARCHS4 Predictions
Set type: genes associated with a disease
Resource: https://amp.pharm.mssm.edu/geneshot/

Genes (200):
ACAA1, SERPINC1, ANXA11, TPP1, CYP2C9, UNC93B1, ITIH1, CTSZ, EPHX1, GYS2, TICAM1, RP5-966M1.6, ANGPTL3, ZC3H12A, ITIH4, MST1, NUCB1, HCK, SIRPA, SBNO2, HPX, TOM1, HGD, C8A, PROC,
CYP2C8, C4A, HAO1, LRG1, FGB, BCL3, CFHR2, MTND4P20, RXRA, VTN, CYP27A1, ASGR2, C3P1, SIGLEC1, ADORA2A, SLC2A2, ARG1, RELB, F11, C4BPA, PILRA, CD4, TYMP, NR1I2, HLA-A,
TAP1, ACSM5, HGFAC, MGAT1, PCK2, ABCD1, TNFAIP2, OTC, ORM1, CCR5, LGALS9, PRODH2, OSCAR, TNFRSF14, F7, SLC22A1, AMPD3, PLG, PSAP, TRAF1, MVP, PFKFB3, WDR81, CHMP4B, ACSL1,
TDO2, FGL1, C2, GLYCTK, NFKB1, LAMP1, UGT2B7, DPP7, KHNYN, PLEKHO2, LILRB2, C1RL, KNG1, HPN, FTCD, GAK, ITIH3, TRIM25, IL13RA1, SAA4, TPCN1, SLCO1B1, APOC1, XXBAC-BPG116M5.17, ADH6,
ADH1C, SPSB1, STAT6, GJB1, MBL2, RNF19B, APOC4-APOC2, FCGRT, TMEM127, C1QC, SLC25A47, GRAMD1A, AMBP, ALB, SLC22A7, ABCG8, PRKCD, FBRS, MYO9B, STK40, SQOR, LILRB4, ADH1A, TCIRG1, PLAUR,
TBC1D2B, GBP2, TMEM176A, CD68, C6, CTDSP1, CEBPB, SLC38A10, SLC38A3, CYP4A11, HSD17B6, PIK3R5, C9, GPR84, GAA, F2, SLC66A2, AGXT, C8B, SDS, TGOLN2, MAT1A, FGA, CPB2, SERPINF2,
IFNGR2, GRINA, ICAM1, HELZ2, CLCN7, SELENOP, EHD1, MAPKAPK2, OGFR, TMBIM1, GRN, PIM3, TNFRSF1B, ORM2, APOA5, CREG1, ARHGEF11, POR, DPYS, ALDH4A1, H6PD, PAH, DHX58, CYP2D6, ARAP1,
SERPINA1, CYTH1, F9, ARHGEF10L, NINJ1, TNIP1, SEC16B, NFKB2, SLC15A3, SDF4, APOC2, PLEKHM2, FURIN, CYP2E1, UROC1, HPR, APOH, MAN2B1, ISY1-RAB43, STXBP2, CFB, CFHR5, PARP10, IL10RA, PARP12
